# parasitic helminthiasis infectious disease

Organism: Mus musculus
Source: Rat Genome Database disease ontology annotations
Evidence codes: IDA direct assay; IMP mutant phenotype

A parasitic infectious disease that occurs when part of the body is infested with parasitic worms such as cestodes, nematodes and trematodes.

Genes annotated directly (3):
- Il33 (interleukin 33): treatment, IDA PMID:25912172
- Mir146 (microRNA 146): exacerbates, IMP PMID:25024218
- Il2rb (interleukin 2 receptor, beta chain): ameliorates, IDA PMID:21301182

Further genes annotated to more specific terms (87):
Abo, Actr3, Ager, Aicda, Alb, Aldh1a2, Bud31, Ccl11, Cd1d1, Cd209a, Cd209b, Cd274, Cd40, Cd86, Ctla4, Ctsb, Cyp1a1, Cyp2a5, Fas, Fasl, Foxp1, Glud1, H2-Aa, H2-Ab1, H2-Eb1,
H2-Pa, Hba-a2, Hbb-b1, Ifng, Igf2, Ihh, Il10, Il13, Il17a, Il17f, Il18, Il1r1, Il1rl1, Il2, Il22, Il22b, Il3, Il4, Il5, Il6, Krt18, Lta, Mag, Map3k8, Mbp,
Mir192, Mir223, Mobp, Mpo, Muc13, Muc17, Muc2, Muc4, Muc5ac, Nfkb1, Nfkb2, Nos2, Olig2, Pdcd1, Pik3r1, Plau, Prdx1, Prg2, Rassf1, Serpinf1, Serpinh1, Slc17a8, Slc6a4, Sod1, Stat6,
Sting1, Tff2, Timd4, Timp3, Tlr2, Tlr4, Tlr9, Tnf, Tnfrsf1a, Trem1, Trf, Tslp

Identifier: DOID:883
Synonyms: helminthiases; helminthiasis; helminth infection; helminthosis; nematomorpha infection; nematomorpha infections
Parent terms: is a parasitic infectious disease
Child terms with annotated genes: hymenolepiasis (2); trichostrongyloidiasis (1); clonorchiasis (4); echinococcosis (15); Central Nervous System Helminthiasis (7); Intestinal Helminthiasis (10); Nematode Infections (43); Trematode Infections (38); Animal Helminthiasis (4); Cestode Infections (16)
